Gene set: CDC39
Organism: Saccharomyces cerevisiae
Source: YeastEnrichr library PPI Hubs BioGRID 2018
Set type: interaction partners of the named gene

Genes (86):
HRP1 TAF1 YAK1 HHT1 SPT10 HTB1 GCN5 SMY2 TDH3 DST1 LSM6 RPB3 WHI4 PRT1 RPC82 DSN1 POP2 NFI1 PUF3 HMT1 TAF12 ATG9 SPT15 PAT1 CAF130
HHF2 LSM4 PMP1 LSM3 SEC27 BRE5 WHI3 HHF1 RPL16A RPT6 MOT2 COP1 TMA46 PIN4 SPT21 TFC7 CDC36 RVB2 HSP104 SSD1 NST1 UBC9 BTT1 MPT5 UBP3
SSN2 NOT3 SSN8 RPN2 RVB1 SCD6 CAF40 SCP160 CCR4 HHT2 SBP1 HRT1 CSE4 LSM2 CNOT8 PUF4 CAF4 CDH1 NPT1 TMA108 NOT5 ARH1 TNRC6A MLP1 CNOT4
CDC39 SIZ1 DHH1 SSN3 SKN7 HTB2 ADA2 RIM1 CNOT2 EGD1 LSM8
